# rRNA (pseudouridine) methyltransferase activity

Organism: Gallus gallus
Source: Gene Ontology annotations
Aspect: molecular function
Evidence codes: IBA biological aspect of ancestor; IEA electronic annotation

Catalysis of the transfer of a methyl group from S-adenosyl-L-methionine to a pseudouridine residue in an rRNA molecule.

Genes annotated directly (1):
- EMG1 (EMG1, N1-specific pseudouridine methyltransferase): enables, IEA; IBA

Identifier: GO:0070037
Parent terms: is a rRNA methyltransferase activity
